Organism: Rattus norvegicus
Source: Gene Ontology annotations
Aspect: biological process
Evidence codes: IEA electronic annotation; ISO sequence orthology

Genes annotated directly (5):
- Pecam1 (platelet and endothelial cell adhesion molecule 1): involved in, ISO
- Cd34 (CD34 molecule): involved in, ISO
- Edn1 (endothelin 1): involved in, IEA; ISO
- Foxc2 (forkhead box C2): acts upstream of or within, ISO
- Ednra (endothelin receptor type A): involved in, ISO

Further genes annotated to more specific terms (1):
- Pdgfb (platelet derived growth factor subunit B)

GO term: glomerular endothelium development
The process whose specific outcome is the progression of the glomerular endothelium over time, from its formation to the mature structure. The glomerular endothelium is an epithelial tissue that covers the internal surfaces of the glomerulus.
Identifier: GO:0072011
Parent terms: is a endothelium development; is a glomerular epithelium development; part of glomerulus vasculature development
Child terms with annotated genes: metanephric glomerular endothelium development (1)
